# CNTN5

Organism: Homo sapiens
Source: Harmonizome dataset Pathway Commons Protein-Protein Interactions
Set type: interacting protein
Association: protein-protein associations from low-throughput or high-throughput protein-protein interaction data
Measurement: association by data aggregation

contactin 5. The protein encoded by this gene is a member of the immunoglobulin superfamily, and contactin family, which mediate cell surface interactions during nervous system development. This protein is a glycosylphosphatidylinositol (GPI)-anchored neuronal membrane protein that functions as a cell adhesion molecule. It may play a role in the formation of axon connections in the developing nervous system. Alternatively spliced transcript variants encoding different isoforms have been described for this gene. [provided by RefSeq, Aug 2011] (NCBI Entrez Gene Database, 53942)

Genes (311):
DHX58, FZR1, SACS, ARID5B, MAGEB10, NFIL3, NOMO2, CROCC, ZNF106, ABRA, CEP170, AJAP1, HSPB1, ZBTB18, ALPK3, TAF2, BRWD1, NRDC, ACTC1, DPM1, MUC5AC, DDX24, HOXB5, LUZP1, PCBP2,
DENND3, MIB1, PDHA2, MCM4, KIF12, IL16, POLG, DDX51, TNS2, PSMC1, TRABD2A, CDV3, DYNC1LI1, HIRA, RRM1, MCTP2, MRGBP, ST6GALNAC6, RPS16, MAX, EP400, TPH1, UBA52, SGO2, RPS21,
LBX2, ARFGAP1, NPTX2, PRR11, JUN, DYNLRB1, EHHADH, DIP2B, ERP44, LRP1B, XYLT1, RAD50, AP4B1, SDF4, H3-3A, RPS2, LOX, SAMD9L, PGD, SEC11C, ANLN, CALCOCO2, GTF3C4, EXOSC1, PPA2,
RBFOX2, NCOR1, FRMD6, PLEKHH1, PHF6, H2BC14, DNAH8, SMARCA5, CCM2L, MYC, TRAP1, HNRNPC, MYO1D, TNR, PREX2, CSMD2, POLR3A, SNRPF, EPC1, GSK3B, MCF2L2, ABCB1, OTUD4, TMEM131L, PTBP1,
TMPRSS11A, SHANK2, YAF2, ATP6V1D, RBM39, RRP1B, NAIP, PKM, SYNE1, SERPINH1, UBA1, KARS1, ZC3H18, ZZEF1, ADAMTS20, USP10, SUCLG2, ABCA1, PSMD2, PLA2G4A, MAGI1, XKRX, BAHCC1, NPC1L1, PFDN2,
OBSCN, TNPO1, BUB1, ABCA9, CFL1, FERMT3, RAG1, TRRAP, CHAF1B, CYP2U1, MRTFA, ATP5PO, FAM117B, RUNX2, CTR9, CFAP91, TUBB6, BICRA, POP4, MAP3K1, PSMA3, TUFM, SLC25A10, TRPM1, FASTKD1,
IGF2BP2, ZNF541, AHNAK, CAVIN3, MIDEAS, SHE, ZNF354B, FOXC2, FANCM, SDHA, WIPF1, ATP5F1C, IMMT, CDC26, ACACA, RALGAPA1, SPATA31H1, FRMPD4, MTRF1, PPIP5K2, ADNP, NUP98, TNFRSF18, SMC6, PALD1,
DIRAS2, KLF10, NAV3, GABRR1, LGALS1, GFPT1, MFHAS1, MAP7D1, SETX, MAP3K7, NCOR2, RIMS2, H1-1, CBFB, ARG1, PPP2R3B, RFX7, PDLIM4, MAST4, RBFA, KCNG3, WDFY3, ZNF740, PDS5B, KMT2A,
FZD10, PHF20, BPTF, AGPAT1, RPL26L1, APLP1, MAP3K5, GEMIN5, KIF20B, MRPL14, TEX2, CLSTN1, TUBA4A, HADHB, TBL2, MAP1A, CNOT11, UQCRFS1, ZNF703, ETV6, PADI2, CLEC11A, CENPV, DNAJB12, TENM2,
PITX2, RAB11FIP5, TPP1, DACT1, RPRD2, ZFHX3, SNX19, CEP55, DENND6B, PRG4, PML, H2AC4, RUNX1, SMYD4, CACNA1G, SH3RF1, AHNAK2, FLNA, SNRPD2, ETV3, C4A, H2AZ1, AIFM2, DDX47, TDG,
PLOD2, CDC42EP1, DUSP15, LGALS7B, KIAA0319, NPR1, HOXA10, ARID4B, CNOT4, MED12L, AGK, HSD17B4, FN1, ACACB, PRRC2A, ZC3H7B, LIMS1, CYBA, CSF1, SUCLG1, HCFC2, RPP30, ELFN1, ATM, SBNO2,
FAF2, MYO18A, TUBB3, UBTF, KALRN, CDK5RAP2, SIPA1L3, IL1B, KANK2, RBM10, SQOR, MATN4, ERBIN, ITGAL, RPS27L, USP48, TRAK1, CPSF2, HK1, GPR158, TXN, QPCTL, CKAP4, ZBTB40, SMTN,
INSM1, CTBP1, ZNF586, BRD10, PRKAR1B, MUC3A, OPHN1, LCN12, USP36, CALD1, FOSL2

Link: http://www.ncbi.nlm.nih.gov/gene/53942
